Organism: Homo sapiens
Source: Enrichr library Rare Diseases AutoRIF ARCHS4 Predictions
Set type: genes associated with a disease
Resource: https://amp.pharm.mssm.edu/geneshot/

Genes (200):
ZBED10P CD81 MAFK PODN CALD1 PAX1 NUCB1 CYB5R3 TPCN1 ADAMTS2 GSN SYNPO CCDC80 CDC42BPB TMBIM1 ANGPTL2 LTBP2 JCAD DDR2 JPH2 ROBO4 SPSB1 MMP14 CAPNS1 RPS6KA2
CSRP1 ADAM33 DPP9 DAB2IP KIF13A TNS3 SLIT3 SDF4 RAB11FIP5 COL4A2 HSPG2 H6PD MYO1C PLXNB2 BMP1 CCN2 PXDC1 TNS2 NHERF2 MRC2 TSPAN9 DKK3 VASN LAMC1 TRIP10
TNS1 PDLIM7 TGFBR2 ARHGAP31 TPM2 ZBTB4 IGFBP4 ARHGEF17 COL6A1 MRGPRF LAMB2 TPM4 IGFBP7 NBL1 ANKRD52 RHBDF1 GCM2 BGN CENPB FBLN2 ZC3H7B PARVA ITGB5 INF2 FBLN5
PIP5K1C FYCO1 MXRA8 COL16A1 CRIM1 ZBTB47 SORBS3 COPZ2 COL12A1 GAS6 LOXL2 KANK2 LTBP3 BOK LAMA4 HTRA1 KIRREL1 SASH1 HES7 PPARD NDST1 PRKACA PTPN23 MAPKAPK2 ACTN4
LRP1 TRIM8 NCOR2 SLC12A4 DAPK3 THBS1 TOM1L2 ATP2A2 SNX9 MMP2 CHPF2 MPRIP MAP4 GPC1 CDC42EP1 TMEM184B CD248 PLXND1 ACVRL1 LRRC32 COL5A1 LRP10 ZCCHC24 SH3PXD2A FSTL1
AC013461.1 HSPB6 CAVIN1 KIF1C SELENON RCN3 SAMD4A SETD7 HDLBP COL6A3 VWF MCAM SEC61A1 NID1 ADGRA2 PRRX1 PVR ANO6 LIMS2 NFE2L1 SLC39A13 TAOK2 COL15A1 DOCK6 TIMP2
COL18A1 SPARC C1R LAMB1 MYL9 CUEDC1 OGDH EMILIN1 SCARF2 CD151 MYH9 SERPINH1 PALLD NTN4 CNOT12 S1PR3 PXDN PTPRM HEG1 SNX33 NIBAN2 RRBP1 LAMP1 PLEKHM2 CTIF
MYOF SYDE1 SMTN ECE1 NFIC NFIX ACTN1 EHD2 BCAR1 LAMA2 COL6A2 FBN1 MAP3K6 PCDHGB5 COL1A1 EPAS1 LMNA EVC CYTH3 EFEMP2 PHLDB1 RRAS ENG PCOLCE TAGLN

Set: Symmetrical thalamic calcifications
